Organism: Danio rerio
Source: Gene Ontology annotations
Aspect: cellular component
Evidence codes: ISS sequence or structural similarity

Genes annotated directly (1):
- ccdc61 (coiled-coil domain containing 61): part of, ISS

GO term: centriolar subdistal appendage
A protein complex which assembles on the mother centriole during cilium formation, adjacent and proximal to a centriolar distal appendage. In human, it contains ODF2, CNTRL, NIN, CCDC120c and CCDC68.
Identifier: GO:0120103
Synonyms: subdistal appendage of basal body; subdistal appendage of centriole; subdistal appendage of mother centriole
Parent terms: is a intracellular protein-containing complex; part of cilium
